Drugs and their targets in the Therapeutic Target Database (DSigDB)
Organism: Homo sapiens
Each line gives the genes, then the name.

antagonist of NPY1R -> 5-Pregnene-3-ol-20-one
antagonist of NPY1R -> BMS-193885
inhibitor of NPY2R -> CHEMBL392889
antagonist of NPY2R, NPY1R; drug s of NPY2R -> BIBO3304
inhibitor of NPY2R -> CHEMBL268200
inhibitor of NPY2R -> CHEMBL411793
inhibitor of NPY2R -> CHEMBL397527
inhibitor of NPY2R, NPY1R -> NEUROPEPTIDE-Y
inhibitor of NPY2R, NPY1R -> CHEMBL428017
inhibitor of NPY2R, NPY1R -> CHEMBL238533
inhibitor of NPY2R, NPY1R -> Econazole nitrate
inhibitor of NPY2R, NPY1R -> AcPYY(22-36)
inhibitor of NPY2R, NPY5R, NPY1R -> CHEMBL439904
inhibitor of NPY5R -> CHEMBL350620
antagonist of NPY5R; inhibitor of NPY5R; drug s of NPY5R -> CHEMBL17645
inhibitor of NPY5R -> CHEMBL167991
antagonist of CCKAR; agonist of NPY5R -> LOXIGLUMIDE
inhibitor of NPY5R -> CHEMBL279073
antagonist of NPY5R; drug s of NPY5R -> CHEMBL6893
antagonist of NPY5R -> RWJ-49815
inhibitor of NPY5R -> CHEMBL166606
inhibitor of NPY5R -> 2,4,4-triphenylimidazoline
antagonist of NPY5R; drug s of NPY5R -> CHEMBL325226
antagonist of NPY5R; drug s of NPY5R -> Velneperit
inhibitor of NPY5R, MCHR1, ADRA2A -> AR-129330
antagonist of NPY5R, NPY1R -> AGN-PC-0MUWKV
inhibitor of NQO1 -> AGN-PC-0AKS1K
inhibitor of NQO1 -> NSC-339583
inhibitor of NQO1 -> ES-936
activator of NQO1; drug s of NQO1 -> Apaziquone
inhibitor of NQO1 -> Cibacron blue 3GA
inhibitor of NQO1 -> 4-Amino-chromen-2-one
inhibitor of NQO1 -> AGN-PC-0AKS20
inhibitor of NQO1 -> AGN-PC-0AKS1Z
inhibitor of NQO1 -> AGN-PC-0AKS1U
inhibitor of NQO1 -> NSC-621351
inhibitor of NQO1 -> NSC-354279
inhibitor of NQO1 -> NSC-339580
inhibitor of NQO1 -> Phloroglucide
inhibitor of NQO1 -> NSC224124
